Post-Traumatic Stress Disorder
Homo sapiens, DisGeNET, all sources

UMLS: C0038436
Class: Mental or Behavioral Dysfunction

Score 0.3 or more (1):
- NR3C1 (nuclear receptor subfamily 3 group C member 1)

Score 0.1 to 0.3 (35):
BCL2 PDIA3 BAX CASP9 HSPA5 MDM2 NTRK2 WFS1 CASP12 RORA TLL1 PRTFDC1 ANKRD55 ADCY8 ADCYAP1R1 APOE OPN1SW BDNF CAPS COMT CRH CRHR1 CRP DRD2 FKBP5
FLT4 IL6 NPY SLC6A4 TNF PKD2L1 LHX2 CYRIB TBC1D2 PTPRVP

Score below 0.1, mostly text-mined (381):
ADCYAP1, SLC6A3, IL1B, LINC02210-CRHR1, LOC110806262, SCLY, GAD1, OXTR, CRHR2, FAAH, FKBP4, ICAM1, IL10, KRT7, SLC26A4, PTGDS, TAL1, TPH2, SKA2, ADRA2B, ADRB2, CAT, ACE, TSC22D3, ESR1,
HTR1A, IFNG, LPP, MAP3K10, MPST, NGF, OGN, OPRL1, POMC, REN, S100A10, CCL16, SLC18A2, TAC1, TAM, ENDOU, WASF1, WASF2, SEPHS1, REM1, MZB1, MSTO1, EXOSC6, MDD1, PSS,
ACP3, ACTB, ARSD, TSPO, CECR, CNR1, KLF6, DBH, DBT, DLG4, DPYD, DPYS, DRD3, DRD4, DUSP2, ELK3, ERN1, GRM5, HCRT, NRG1, HSP90AA1, HTR2A, STMN1, LTBP3, MAOA,
CNTN3, REG3A, PNOC, PON1, POR, PRKCA, RPS19, CCL4, SGK1, SMS, STAT5B, TACR1, THAS, TNFRSF1A, PHLDA2, VCAM1, PSMG1, ASAP2, NOL3, EIF2AK3, TBX4, CCL4L2, PPM1F, NOS1AP, DHRS9,
SIGMAR1, C1QL1, MRPS30, PAPOLA, PDAP1, TUSC2, NLGN1, WWC1, DICER1, SMUG1, PDSS1, ASAP1, GAL, MTPAP, EBPL, ZFP57, CCL4L1, NPS, TEC, STIN2-VNTR, PARP1, ALOX12, ALOX15, AMY1A, AMY1B,
AMY1C, ANGPT2, ANK3, XIAP, APOB, ARRB2, AVP, BCHE, BCS1L, DST, BRCA1, VPS51, CACNA1C, CALM1, CALR, CAMK2G, CANX, CBL, CCK, CDK4, CHRNA4, CHRNA5, CHRNB4, CORT, CPT1B,
CREB1, CSF3, CSTA, CTNNB1, CX3CR1, DNASE1L3, DNMT1, DOCK2, DRD1, HBEGF, EGR3, ELANE, ENPEP, EP300, EPHB2, ERBB4, ETFA, ETV3, F8, FABP3, FGF2, FGF9, FGFR3, FMR1, FUS,
GABRB3, GAPDH, GC, GDNF, GFAP, GHSR, GCLC, GPX1, GRIN2A, GRM2, GSR, GSS, GZMB, HCRTR1, HIF1A, HLA-B, HLA-C, HLA-DPB1, HLA-DQA1, HLA-DQB1, HLA-DRB1, HMOX1, HTR2C, HTR3A, IDS,
IGF1, IGFBP2, IL1RN, IL2, IL4, IL12B, IL15, IL18, INSRR, IRF6, ITK, LEP, LMNA, LRP1, LY6E, LYZ, MAN2C1, MBP, SMCP, MECP2, MAP3K5, MET, MFGE8, NR3C2, MPI,
MT-ATP8, MT-CO2, MT-ND5, MUC1, NARS1, NFATC4, NFKB1, NHS, NOS1, NOTCH1, NOTCH3, NPPA, NTF4, OPRK1, OPRM1, P2RX3, P2RX7, PRDX1, PRKN, PDE4A, CFP, FXYD1, PMAIP1, PNN, PPARA,
PPP1R3C, MAPK1, MAPK3, PSD, PTGS2, PTPN4, PTS, RGS2, RPS6, ACSM3, ATXN2, CCL2, CCL3, CCL13, CCL17, SET, SHBG, SLC1A1, SLC2A1, SLC6A1, SLC22A3, SNAP25, SNCA, SNRPD1, SOD1,
SRD5A2, SRM, STAT3, TDO2, TERC, TERT, TH, TIA1, TLE2, TLR4, TP53, TP73, TPH1, TYRO3, SMARCAD1, SCGB1A1, UGCG, VDR, VIP, VIPR2, YY1, SRPX, CAVIN2, TP63, BECN1,
TNFRSF10C, APLN, SELENBP1, HGS, KL, ADIPOQ, BAG3, CLOCK, RIN1, EDEM1, HDAC4, FST, SRSF8, CD160, WDHD1, COPE, RRS1, SYNM, SIRT1, ERAL1, B3GAT1, AGO2, SETD2, TBX21, SHANK1,
RMDN1, TLR8, GHRL, CCHCR1, TRIT1, ZCCHC10, MOCOS, RMDN3, IMPACT, SYBU, ATF7IP, PAG1, CPAP, ZC4H2, FMN2, CHPT1, RTN4, CELA2A, SRR, ADIPOR2, PPP1R3B, DHDDS, POLR1HASP, ZBP1, SPNS1,
DTNBP1, IL33, ATP6AP1L, PDZD8, INO80C, RMDN2, ANKK1, PCSK9, OR2L13, ARSI, MCIDAS, HCN1, RPL13P, NPSR1, OR11L1, PHOBS, MIR125A, MIR132, MIR144, MIR203A, MARCHF11, MIR135B, MIR339, BDNF-AS, MIR598,
POTEF, C20orf181, RNU4ATAC, ECT, ERICD, MTCO2P12
